# Supt4h1 (SPT4A, DSIF elongation factor subunit)

Organism: Mus musculus
Source: RegNetwork

Targets (46):
- Polr2b (polymerase (RNA) II (DNA directed) polypeptide B)
- Polr2d (polymerase (RNA) II (DNA directed) polypeptide D)
- Nelfb (negative elongation factor complex member B)
- Polr2e (polymerase (RNA) II (DNA directed) polypeptide E)
- Nfe2 (nuclear factor, erythroid derived 2)
- Polr2j (polymerase (RNA) II (DNA directed) polypeptide J)
- Nufip1 (nuclear FMR1 interacting protein 1)
- Gtf2h4 (general transcription factor II H, polypeptide 4)
- Cdk7 (cyclin dependent kinase 7)
- Elp3 (elongator acetyltransferase complex subunit 3)
- Ctr9 (CTR9 homolog, Paf1/RNA polymerase II complex component)
- Ccnh (cyclin H)
- Gtf2f2 (general transcription factor IIF, polypeptide 2)
- Leo1 (Leo1, Paf1/RNA polymerase II complex component)
- Skic8 (SKI8 subunit of superkiller complex)
- Ssu72 (Ssu72 RNA polymerase II CTD phosphatase homolog (yeast))
- Ercc6 (excision repair cross-complementing rodent repair deficiency, complementation group 6)
- Ccnl1 (cyclin L1)
- Polr2f (polymerase (RNA) II (DNA directed) polypeptide F)
- Eloa (elongin A)
- Elob (elongin B)
- Polr2l (polymerase (RNA) II (DNA directed) polypeptide L)
- Gtf2f1 (general transcription factor IIF, polypeptide 1)
- Polr2k (polymerase (RNA) II (DNA directed) polypeptide K)
- Ercc2 (excision repair cross-complementing rodent repair deficiency, complementation group 2)
- Gtf2h3 (general transcription factor IIH, polypeptide 3)
- Ctdp1 (CTD phosphatase subunit 1)
- Ccnt1 (cyclin T1)
- Ncbp2 (nuclear cap binding protein subunit 2)
- Polr2h (polymerase (RNA) II (DNA directed) polypeptide H)
- Ercc3 (excision repair cross-complementing rodent repair deficiency, complementation group 3)
- Elp2 (elongator acetyltransferase complex subunit 2)
- Nelfe (negative elongation factor complex member E, Rdbp)
- Supt16 (SPT16, facilitates chromatin remodeling subunit)
- Mnat1 (menage a trois 1)
- Eloc (elongin C)
- Supt5 (suppressor of Ty 5, DSIF elongation factor subunit)
- Polr2i (polymerase (RNA) II (DNA directed) polypeptide I)
- Pex2 (peroxisomal biogenesis factor 2)
- Ell (elongation factor RNA polymerase II)
- Paf1 (Paf1, RNA polymerase II complex component)
- Tcea1 (transcription elongation factor A (SII) 1)
- Elp1 (elongator complex protein 1)
- Rtf1 (RTF1, Paf1/RNA polymerase II complex component)
- Ncbp1 (nuclear cap binding protein subunit 1)
- Polr2g (polymerase (RNA) II (DNA directed) polypeptide G)
